Organism: Mus musculus
Source: TFLink, small- and large-scale evidence

Targets (8):
- Slc5a5 (solute carrier family 5 (sodium iodide symporter), member 5)
- Trp53 (transformation related protein 53)
- Nkx2-1 (NK2 homeobox 1)
- En2 (engrailed 2)
- Ncam1 (neural cell adhesion molecule 1)
- Wt1 (WT1 transcription factor)
- Wbp2 (WW domain binding protein 2)
- Ret (ret proto-oncogene)

Transcription factor: Pax8 (paired box 8)
